Organism: Homo sapiens
Source: miEAA, GO Annotations indirect mature

microRNAs (46):
- hsa-miR-1236-3p
- hsa-miR-1269a
- hsa-miR-1269b
- hsa-miR-26b-5p
- hsa-miR-3127-3p
- hsa-miR-3156-3p
- hsa-miR-3183
- hsa-miR-4279
- hsa-miR-4301
- hsa-miR-4520-2-3p
- hsa-miR-4529-3p
- hsa-miR-4659a-3p
- hsa-miR-4659b-3p
- hsa-miR-4691-5p
- hsa-miR-4723-3p
- hsa-miR-4768-5p
- hsa-miR-4778-3p
- hsa-miR-5009-5p
- hsa-miR-502-5p
- hsa-miR-5088-3p
- hsa-miR-511-5p
- hsa-miR-532-3p
- hsa-miR-548m
- hsa-miR-551b-5p
- hsa-miR-627-3p
- hsa-miR-629-3p
- hsa-miR-6515-3p
- hsa-miR-6749-3p
- hsa-miR-6756-3p
- hsa-miR-6758-3p
- hsa-miR-6769b-3p
- hsa-miR-6777-3p
- hsa-miR-6780a-3p
- hsa-miR-6792-3p
- hsa-miR-6817-3p
- hsa-miR-6830-3p
- hsa-miR-6833-3p
- hsa-miR-6873-3p
- hsa-miR-6875-3p
- hsa-miR-6881-3p
- hsa-miR-7110-3p
- hsa-miR-7111-3p
- hsa-miR-7850-5p
- hsa-miR-8058
- hsa-miR-9-5p
- hsa-miR-942-5p

microRNA set: adipokinetic hormone binding (GO:0097004)
